# RELB (RELB proto-oncogene, NF-kB subunit)

Organism: Homo sapiens
Source: ChEA3 tissue library, fibroblast
Content: genes co-expressed with the factor in samples of this tissue

Co-expressed genes (300):
NFKB2, TNIP1, CEBPB, ZC3H12A, ICAM1, NFKB1, TRAF1, TNFAIP3, TYMP, NFKBIE, HLA-E, EVA1B, PML, SDF4, NFKBIA, TAP1, LY6E, UBALD1, ARID5A, UBTD1, PIM3, CSRNP1, IRF1, SLC39A14, JUNB,
ZSWIM4, KCTD11, PHC2, C11orf96, IRAK2, TRIM47, CYBA, MSC, SBNO2, TRAF3, PFKFB3, GRINA, CSF1, VPS37C, EHD1, BAHCC1, C1QTNF1, ELK1, AEBP1, TMEM184B, CDC42EP5, SPSB1, TNFAIP2, ZNF469, BCL3,
IL4I1, COL6A2, ARRDC2, AMPD3, TP53I13, ZNF358, SQSTM1, EMILIN1, SOD3, HOMER3, TICAM1, CXCL10, CIMAP1B, CYP7B1, KDM6B, SLC15A3, CXCL2, TMEM132A, STX5, CCL2, PANX1, TSKU, TRIM8, EFEMP2, C1R,
ZNF865, GYPC, SELENOM, TSC22D4, SCYL1, FAM20C, FBRS, CXCL3, MAN2B1, DPP7, PLOD3, SRC, SPHK1, RELA, NPDC1, BCAR1, FBXW5, UNC93B1, TPCN1, HSF1, MGAT1, RAI1, RAB11B, SLC75A1, TMEM115,
GEM, SORBS3, CCDC85B, IRF7, XBP1, MAF1, IDUA, LMF2, RARRES2, CLIP2, COL6A1, MAP7D1, MAPKAPK2, RAB3IL1, ITPRIP, GJD3, STARD3, CD276, FPGS, NUCB1, CEBPD, ZBTB45, CXCL11, SMOX, SURF4,
TBC1D10A, AGPAT2, MAP2K2, RASD1, OAF, GRN, XXBAC-BPG246D15.9, ECE1, KIFC3, EPSTI1, DAB2IP, IER3, ZYX, CHST15, FMOD, NFATC1, TSPAN4, PDLIM7, HES4, TBC1D17, CCDC106, ZC3H3, PPP1R18, PCOLCE, ZNF524,
IFNGR2, GNB2, OSBPL5, REPIN1, ARL6IP4, TNFRSF1A, TRIM25, IL34, RBCK1, RIPOR1, CDC42EP1, ITPKC, SOCS1, CMPK2, FNDC1, P4HB, PLEKHA4, CRTC2, EGFL6, CTSS, ZDHHC1, SHFL, AKT1S1, NECTIN2, GPR84,
MAP1LC3A, RIN3, PLOD1, PPP1R12C, IL15RA, TAP2, SHB, SYDE1, HLA-F, CAPN1, ELL, SLC39A13, LOXL1, SOD2, PGLS, IFIH1, UBXN6, CLEC11A, SERPINF1, CD81, DAPK3, CST3, EBF4, IGFBP4, PLD3,
MRGPRF, NR1H2, MYPOP, BMP1, SH3RF3, SCAF1, ERF, STUM, PARP10, TMEM240, SH3PXD2B, PALM2AKAP2, MAFK, SDK1, JUND, CDC42EP4, USF2, ISG15, FMNL3, RAB5C, HSPB1, TNF, HELZ2, MFSD12, MPG,
HLA-C, MZT2B, PPP1R15A, LZTS2, DCHS1, CHPF2, STUB1, PLPPR2, HLA-A, SLC16A3, INTS15, ATF3, HLX, SERPING1, INF2, FURIN, VCAM1, WARS1, PLEKHM2, MRC2, GPR68, UBE2Z, ZNFX1, CRTAP, ETS1,
CORO1B, RASA3, ISOC2, OASL, TNFSF12, SIPA1, CCL3, CD99, TGFB1, RGS3, TOM1, AC234582.1, ST3GAL4, GPR137, TSPAN9, RNPEPL1, C1S, EVC, SHISA5, GLIS2, ZNF710, MED16, MGRN1, HGS, ZFHX3,
MMP17, NUAK2, FADD, ELF4, ABL1, KLF16, PRR5, PPP1R9B, SLC52A2, MICALL2, IFI35, SAMD4A, GPAA1, CHMP1A, SLC66A2, DAP, SLC9A1, EFHD2, RCN3, EGLN2, IER2, TNIP2, CMTM3, HOXC12, ENG
